# invasive aspergillosis

Organism: Rattus norvegicus
Source: Rat Genome Database disease ontology annotations
Evidence codes: IDA direct assay; IEP expression pattern; ISO sequence orthology

An aspergillosis that is a serious fungal infection of the lung with pneumonia caused by Aspergillus, which spreads to other parts of the body through bloodstream in patients with acute leukemia and recipients of tissue transplants. Clinical symptoms include pulmonary nodules and hemorrhage.

Genes annotated directly (24):
- Il17a (interleukin 17A): severity, ISO PMID:21807912
- Cyp2c6 (cytochrome P450, family 2, subfamily C, polypeptide 6): treatment, ISO PMID:26861072
- Cd209d (CD209d molecule): susceptibility, ISO PMID:22384201
- Ccr6 (C-C motif chemokine receptor 6): disease progression, ISO PMID:17379855
- Ptx3 (pentraxin 3): ISO PMID:28487045; ISO PMID:29020397; ISO PMID:29964232 | severity, ISO PMID:30275011 | susceptibility, ISO PMID:29020397
- Dennd1b (DENN domain containing 1B): ISO PMID:24712925
- Ccl20 (C-C motif chemokine ligand 20): ISO PMID:20926800
- Mbl2 (mannose binding lectin 2): ISO PMID:17311505 | treatment, ISO PMID:17335555
- Ccl2 (C-C motif chemokine ligand 2): severity, ISO PMID:11160230 | treatment, IDA PMID:12917249
- Fgf2 (fibroblast growth factor 2): treatment, ISO PMID:23303813
- Cxcr3 (C-X-C motif chemokine receptor 3): ISO PMID:17298426
- Chia (chitinase, acidic): treatment, IEP PMID:24155872
- Elane (elastase, neutrophil expressed): ISO PMID:24054721
- Itih4 (inter-alpha-trypsin inhibitor heavy chain 4): IEP PMID:24360996
- Ager (advanced glycosylation end product-specific receptor): ISO PMID:21423669
- Chit1 (chitinase 1): IDA PMID:24155872 | treatment, ISO PMID:33468116
- Il1a (interleukin 1 alpha): ISO PMID:18484169
- Cybb (cytochrome b-245 beta chain): ISO PMID:24054721
- Il1b (interleukin 1 beta): ISO PMID:18484169
- Plat (plasminogen activator, tissue type): ISO PMID:24712925
- Vegfa (vascular endothelial growth factor A): ISO PMID:24712925 | treatment, ISO PMID:23303813
- S100b (S100 calcium binding protein B): ISO PMID:21423669
- Tlr2 (toll-like receptor 2): ISO PMID:16113258
- Tlr4 (toll-like receptor 4): susceptibility, ISO PMID:18275280

Shown not to apply (1):
- Ptx3 : no association, ISO PMID:29020397

Further genes annotated to more specific terms (11):
- Ccl17 (C-C motif chemokine ligand 17)
- Ccr1 (C-C motif chemokine receptor 1)
- Ccr2 (C-C motif chemokine receptor 2)
- Cftr (CF transmembrane conductance regulator)
- Icam1 (intercellular adhesion molecule 1)
- Ighe (immunoglobulin heavy constant epsilon)
- RT1-Bb (RT1 class II, locus Bb)
- RT1-Db1 (RT1 class II, locus Db1)
- Tlr9 (toll-like receptor 9)
- Tnf (tumor necrosis factor)
- Tnfrsf1a (TNF receptor superfamily member 1A)

Identifier: DOID:0050073
Synonyms: Allergic Bronchopulmonary Mycoses; Allergic Bronchopulmonary Mycosis; Aspergilloses, Lung; Bronchopulmonary Aspergillose; Bronchopulmonary Aspergilloses; Bronchopulmonary Aspergillosis
Parent terms: is a aspergillosis; is a Invasive Fungal Infections
Child terms with annotated genes: pulmonary aspergilloma (1); allergic bronchopulmonary aspergillosis (13)
